Organism: Homo sapiens
Source: Enrichr library PheWeb 2019
Set type: genes mapped to variants associated with a trait
Resource: http://pheweb.sph.umich.edu/

Genes (13):
CCNT2 DBX1 EFNA5 ERBB4 FAM3C GNPDA1 LINC03124 LPP PCDH7 RNGTT TPTE2 TRAK1 TSC22D1

Gene list: Otitis media
